ammonium chloride chemotaxis defective WBPhenotype:0001435
Caenorhabditis elegans, WormEnrichr library Phenotypes WormBase 2018

Set type: genes associated with a phenotype

Genes (24):
- tax-4 (Cyclic nucleotide-gated channel)
- osm-1 (Intraflagellar transport protein osm-1)
- che-1 (C2H2-type domain-containing protein;Transcription factor che-1)
- tbb-4 (Tubulin beta-4 chain)
- kars-1 (Lysine--tRNA ligase)
- dyf-5 (Serine/threonine-protein kinase dyf-5)
- dyf-13 (Intraflagellar transport protein 56 homolog)
- mec-8 (RRM domain-containing protein)
- dyf-11 (TRAF3-interacting protein 1)
- dyf-7 (Protein dyf-7)
- cmd-1 (Calmodulin;EF-hand domain-containing protein)
- osm-3 (Osmotic avoidance abnormal protein 3)
- tax-2 (Cyclic nucleotide-binding domain-containing protein)
- dyf-2 (WD repeat-containing protein dyf-2)
- dyf-4 (Protein dyf-4)
- tba-5 (Tubulin alpha chain)
- che-2 (WD_REPEATS_REGION domain-containing protein)
- dyf-1 (Tetratricopeptide repeat protein 30 homolog)
- dyf-6 (Intraflagellar transport protein 46 homolog)
- dyf-9
- dyf-3 (Clusterin-associated protein 1 homolog)
- cal-6 (pseudo)
- F36F2.1 (Actin-binding Rho-activating protein)
- osm-6 (Intraflagellar transport protein 52 C-terminal domain-containing protein)
